pulsatile
Homo sapiens, Harmonizome dataset GeneRIF Biological Term Annotations

Set type: biological term
Association: gene-biological term associations from literature-supported statements describing functions of genes
Measurement: association by literature curation

Genes (21):
- PECAM1 (platelet and endothelial cell adhesion molecule 1)
- F3 (coagulation factor III, tissue factor)
- GNRHR (gonadotropin releasing hormone receptor)
- GNRH1 (gonadotropin releasing hormone 1)
- CAMKK2 (calcium/calmodulin dependent protein kinase kinase 2)
- OXT (oxytocin/neurophysin I prepropeptide)
- BCL3 (BCL3 transcription coactivator)
- SOD2 (superoxide dismutase 2)
- HAS2 (hyaluronan synthase 2)
- PKM (pyruvate kinase M1/2)
- CRH (corticotropin releasing hormone)
- TAC3 (tachykinin precursor 3)
- TNF (tumor necrosis factor)
- SHH (sonic hedgehog signaling molecule)
- CRP (C-reactive protein)
- GH1 (growth hormone 1)
- SIRT1 (sirtuin 1)
- NOTCH1 (notch receptor 1)
- IL6 (interleukin 6)
- TACR3 (tachykinin receptor 3)
- TRPM7 (transient receptor potential cation channel subfamily M member 7)
